Cell type: Cardiac stem and precursor cells
Species: Mus musculus
Database: PanglaoDB
Organ: Heart
Germ layer: Mesoderm

Canonical markers (8):
Adgrl2, Ankrd1, Isl1, Mesp1, Nkx2-5, Tbx3, Tbx4, Wnt5a

Other markers (9):
- Etv2 (ets variant 2)
- Bmp4 (bone morphogenetic protein 4)
- Kit (Kit proto-oncogene receptor tyrosine kinase)
- Abcg2 (ATP binding cassette subfamily G member 2 (Junior blood group))
- Tbx18 (T-box18)
- Myh6 (myosin, heavy polypeptide 6, cardiac muscle, alpha)
- Wt1 (WT1 transcription factor)
- Fut4 (fucosyltransferase 4)
- Gata4 (GATA binding protein 4)
